GO term: cell wall organization
Species: Candida dubliniensis CD36
Database: Gene Ontology annotations
Description: A process that results in the assembly, arrangement of constituent parts, or disassembly of the cell wall, the rigid or semi-rigid envelope lying outside the cell membrane of plant, fungal and most prokaryotic cells, maintaining their shape and protecting them from osmotic lysis.
Identifier: GO:0071555
Synonyms: cell wall organisation; cell wall organisation in other organism; cell wall organization at cellular level; cell wall organization in other organism; cellular cell wall organisation; cellular cell wall organization
Parent terms: is a external encapsulating structure organization; is a cell wall organization or biogenesis
Child terms with annotated genes: fungal-type cell wall organization (12); cell wall disassembly (4)
Aspect: biological process
Evidence codes: IEA electronic annotation

Genes annotated directly (3):
- CRH12 (Crh12p): acts upstream of or within, IEA
- CRH11 (transglycosylase): acts upstream of or within, IEA
- UTR2 (Utr2p): acts upstream of or within, IEA

Further genes annotated to more specific terms (12):
ACF2, CAS5, CD36_13040, CNA1, CNB1, CRZ1, ENG1, KRE1, PGA1, PMR1, VAN1, XOG1
